Organism: Aspergillus nidulans FGSC A4
Source: Gene Ontology annotations
Aspect: biological process
Evidence codes: IBA biological aspect of ancestor; IEA electronic annotation; IMP mutant phenotype; ISA sequence alignment

Genes annotated directly (9):
- veA (sexual development activator VeA): involved in, IBA
- ANIA_10533 (putative alpha,alpha-trehalose phosphate synthase subunit TPS3): involved in, IBA; IEA
- orlA (putative alpha,alpha-trehalose-phosphate synthase subunit Tps2): involved in, IBA; IEA | acts upstream of or within, ISA PMID:8809779
- ugp1 (UTP glucose-1-phosphate uridylyltransferase): involved in, IEA
- velB (protein velB): involved in, IBA | acts upstream of or within, IMP PMID:21152013
- ANIA_08639 (trehalose-6-phosphate synthase): involved in, IBA; IEA
- tpsA: involved in, IBA; IEA | acts upstream of or within, IMP PMID:11429462
- ANIA_02059 (protein velC): involved in, IBA
- vosA (protein vosA): involved in, IBA | acts upstream of or within, IMP PMID:21152013

GO term: trehalose biosynthetic process
The chemical reactions and pathways resulting in the formation of trehalose, a disaccharide that consists of two molecules of glucose and is isomeric with sucrose.
Identifier: GO:0005992
Synonyms: mycose biosynthesis; mycose biosynthetic process; mykose biosynthesis; mykose biosynthetic process; trehalose anabolism; trehalose biosynthesis
Parent terms: is a trehalose metabolic process; is a disaccharide biosynthetic process
